Organism: Homo sapiens
Source: DisGeNET, all sources
Class: Disease or Syndrome

Score 0.3 or more (5):
HIF1A, IRAK1, NOS2, VEGFA, IRAK4

Score below 0.1, mostly text-mined (8):
EPO BCHE IGF1 KITLG PPIA STAT5A DIABLO NMNAT3

Disease: Cerebral Hypoxia-Ischemia
UMLS: C0178540
